# INPP5A

Organism: Homo sapiens
Source: miEAA, NPInter mature

microRNAs (38):
hsa-miR-532-3p, hsa-miR-767-3p, hsa-miR-545-3p, hsa-miR-576-3p, hsa-miR-138-2-3p, hsa-miR-559, hsa-miR-645, hsa-miR-150-3p, hsa-miR-421, hsa-miR-450b-3p, hsa-miR-589-3p, hsa-miR-548d-3p, hsa-miR-29c-3p, hsa-miR-124-3p, hsa-miR-548w, hsa-miR-153-3p, hsa-miR-656-3p, hsa-miR-29b-2-5p, hsa-miR-155-3p, hsa-miR-553, hsa-miR-339-5p, hsa-miR-628-3p, hsa-miR-548c-3p, hsa-miR-2116-3p, hsa-miR-96-3p,
hsa-miR-548j-5p, hsa-miR-551b-3p, hsa-miR-1271-5p, hsa-miR-629-3p, hsa-miR-29a-3p, hsa-miR-593-3p, hsa-miR-548a-5p, hsa-miR-142-3p, hsa-miR-548b-3p, hsa-miR-3166, hsa-miR-548i, hsa-miR-802, hsa-miR-548h-5p
